Set: Pruritus
Species: Homo sapiens
Database: Harmonizome dataset HuGE Navigator Gene-Phenotype Associations
Description: Pruritus is an itch or a sensation that makes a person want to scratch. This term refers to an abnormally increased disposition to experience pruritus. (Human Phenotype Ontology, HP_0000989)
Set type: phenotype
Association: gene-phenotype associations by automated GWAS curation
Measurement: genetic association by text-mining

Genes (16):
ABCB1, ABCB4, ABCC2, ARRB2, COL7A1, COMT, CYP1A2, CYP2C19, CYP2C9, JAK2, MC1R, MMP1, OPRM1, STAT6, UGT1A8, UGT2B7
